Organism: Saccharomyces cerevisiae
Source: YeastEnrichr library GO Biological Process 2018
Set type: genes annotated to a Gene Ontology biological process

Genes (13):
SDC1, ESS1, SWD2, SWD3, BRE2, SPP1, SWD1, LEO1, UBP8, ORC2, SET1, SUS1, SHG1

Gene list: histone H3-K4 methylation (GO:0051568)
